# PMC9800263-mmc2.xlsx-Up In Lipo SCM Vs Lipo SFM-Gene Name

Organism: Homo sapiens
Source: Enrichr library Rummagene signatures
Set type: gene sets mined from supplementary tables of open-access papers
Resource: https://rummagene.com/

Labelled up (1083):
ABCB8, ABCB9, ABCG4, ABHD16B, ABHD17A, ABHD5, ACAP3, ACTG2, ADA, ADAM11, ADAM12, ADAM21, ADAMTS14, ADAT3, ADCK1, ADCY1, ADCY7, ADD2, ADGRB2, ADM, ADRA1D, ADSS1, AGFG2, AGPAT2, AGTRAP,
AJM1, AK6, AKR1C1, AKR1C2, AKR1C3, AKR1C4, ALG3, ALKBH7, ALOXE3, ALS2CL, ALYREF, AMDHD2, AMH, AMOT, ANKRD42, ANKRD60, ANKRD9, ANTKMT, AP1M2, APRT, AR, ARHGAP22, ARHGAP8, ARHGDIB, ARHGEF10L,
ARHGEF16, ARHGEF17, ARHGEF4, ARHGEF40, ARID3A, ARL4C, ARL4D, ARMC6, ARMCX5-GPRASP2, ARRDC1, ARRDC4, ARSI, ARTN, ASDURF, ASF1B, ASPHD1, ASPNAT, ATAD3A, ATAD3B, ATAD3C, ATP1A3, ATP2C2, ATP5F1D, ATP6V0B, AURKB,
AVPI1, B3GALT6, B3GNT4, B4GALNT4, BAD, BAX, BCL2L12, BCS1L, BEGAIN, BIK, BIRC5, BLOC1S5, BNC1, BOK, BOLA2, BOLA2B, BOP1, BRAT1, BRI3, BSCL2, BSPRY, BTBD6, BTNL9, C1QL4, C1QTNF5,
CACFD1, CACNA1H, CACNG4, CAD, CAMK2N2, CAMSAP3, CAPN15, CARD10, CARD11, CARHSP1, CARS2, CASTOR2, CASTOR3P, CBARP, CBLC, CBX7, CCBE1, CCDC85B, CCDC85C, CCIN, CCM2, CCR10, CD177, CD276, CD320,
CD33, CD81, CDC20, CDC34, CDC42BPG, CDC50B, CDCA5, CDH24, CDH3, CDK5R2, CDKN1C, CDS1, CDT1, CEBPA, CEBPB, CENPB, CENPM, CFAP47, CFAP54, CFD, CHCHD10, CHPT1, CHST12, CHST2, CHTF18,
CHURC1-FNTB, CIC, CIDEC, CITED4, CKB, CKMT1A, CKMT1B, CLDN11, CLDN7, CLN6, CMTM8, CNTF, COL6A3, COL7A1, COL8A2, COLGALT1, COMMD4, COPRS, CORO1A, CORO2B, CORO7, COX5B, CPA4, CPEB1, CPNE2,
CPTP, CPZ, CRB3, CRYBA2, CRYBB2, CTAGE1, CTAGE15, CTAGE4, CTAGE6, CTAGE8, CTAGE9, CTBP1, CTDSPL, CTU1, CTU2, CUTA, CXCL12, CXXC1, CYB561A3, CYB5R2, CYC1, CYP26B1, CYP7B1, CYTH4, D2HGDH,
DAB1, DACT3, DAGLA, DAPK3, DAW1, DBP, DCAF12L1, DCAF12L2, DCTPP1, DCXR, DDIT4, DDN, DDX39A, DEXI, DGAT2, DGKG, DHRS4, DHRS4L1, DHRS4L2, DHRS9, DIO3, DIPK1B, DLK2, DLL3, DLX3,
DMD, DNPH1, DOHH, DOT1L, DPH1, DPH2, DPP7, DPY19L2, DPY19L2P1, DPY19L2P2, DTNB, DTX4, DUSP1, DUSP7, DUSP8, DUSP9, DVL1, DVL1P1, DYNC2I2, DYSF, E2F1, EBPL, ECI1, EDA, EEF1A2,
EEF1AKMT4, EEF2KMT, EFEMP1, EFNA4, EFNB3, EGFL7, EGLN2, EIF3K, ELFN1, ELFN2, ELOVL2, ELP5, EMD, EMP3, EN2, ENDOG, ENGASE, ENPP5, ENTPD3, EPAS1, EPCAM, EPHA1, EPHB6, EPN3, EPOP,
EPPK1, EPS8L1, ERCC2, ERCC6, ERFE, ERICH2, ESPL1, ESPN, ESPNL, ESR1, ESRP1, EVA1A, EVA1B, EVA1C, EVX1, EXOSC5, EXOSC6, F12, FA2H, FAH, FAM110A, FAM131A, FAM131C, FAM156A, FAM156B,
FAM167A, FAM171A2, FAM174C, FAM187A, FAM20C, FAM3A, FAM86B1, FAM86B2, FAM89A, FAM89B, FASTK, FBRSL1, FBXL6, FCHO1, FGF19, FGF7, FGFBP3, FGFR3, FGFR4, FHL1, FIBCD1, FKBP6, FLNC, FLYWCH1, FLYWCH2,
FMNL1, FNTB, FOXD1, FOXD2, FOXD4, FOXD4L1, FOXD4L3, FOXD4L4, FOXD4L5, FOXD4L6, FOXO6, FOXQ1, FRAS1, FRMD4A, FRMD8, FRMD8P1, FRRS1L, FSD1, FSD2, FSTL3, FTL, FURIN, FZD2, FZD8, G0S2,
GABBR2, GABRA6, GAL, GALK1, GALNT12, GALNT14, GAMT, GAREM2, GAS2L1, GAS6, GASK1B, GATA2, GCNT3, GDPD5, GEMIN7, GGT1, GGT2P, GGT3P, GGTLC1, GGTLC2, GGTLC3, GINS3, GJB2, GJB3, GJC2,
GKN2, GLB1L2, GLI2, GNB1L, GPAA1, GPC2, GPR4, GPR68, GPR87, GPRASP2, GPRC5A, GPRIN1, GPRIN2, GPX1, GRB14, GRB7, GRHL2, GRIN2D, GSTT2, GSTT2B, GTPBP6, GXYLT2, H1-10, H2AX, H3-3A,
H3-5, HAGHL, HAUS7, HCN2, HDHD3, HERC2, HES7, HHIPL1, HIC1, HKDC1, HLX, HMCN2, HMOX1, HNRNPA0, HNRNPH2, HNRNPUL2, HOXB9, HOXC10, HOXC13, HOXC5, HOXC8, HOXD13, HS3ST3A1, HSD17B14, HSPA2,
HSPB8, HSPBP1, HTR6, HTRA3, HYAL2, HYPK, ICAM5, ID1, ID3, IER5L, IFFO1, IFRD2, IGDCC4, IGF2, IGFBP2, IGFBP3, IGFBP4, IGFN1, IGSF1, IGSF3, IGSF9, IL11, IL13RA2, IMPDH1, IMPDH2,
INAFM1, INAFM2, ING5, INKA1, INO80B, INSL3, INSYN2B, INTS1, INTS5, IPO4, ITGA7, ITGB3, ITGB7, ITPKA, JAG2, JDP2, JMJD7, JPH1, KALRN, KAZN, KCNC4, KCNF1, KCNG1, KCNH2, KCNIP3,
KCNJ12, KCNJ18, KCNK5, KCNMA1, KCNS3, KCP, KCTD17, KDF1, KIF21B, KIF26A, KIFC3, KISS1, KLC3, KLF13, KLF16, KLHDC7B, KLHL29, KREMEN2, KRT6A, KRT6B, KRT6C, KRT7, KRT80, KRT81, KRTAP2-1,
KRTAP2-2, KRTAP2-3, KRTAP2-4, KRTAP3-1, LAD1, LAGE3, LAMA5, LAMB3, LAMC3, LARGE2, LCK, LEF1, LFNG, LHX2, LIMK1, LLGL2, LMCD1, LMNB2, LOXL2, LPAR2, LPCAT2, LPXN, LRFN1, LRFN3, LRFN4,
LRP3, LRP4, LRRC14, LRRC15, LRRC20, LRRC37A, LRRC37A2, LRRC37A3, LRRC37B, LRRC38, LRRC45, LRRC61, LRRC75B, LRRN2, LRWD1, LSP1, LTBP2, LYL1, LYPD6, LYPD6B, LYPLA2, MAGEH1, MAMSTR, MAP1A, MAP6D1,
MAPK12, MAPK8IP1, MARCHF4, MAZ, MBD3, MBOAT1, MCM2, MCM5, MCRIP2, MDFI, MDP1, MED16, MEIS3, MEIS3P1, MEIS3P2, MESP1, METRNL, MEX3D, MFRP, MFSD2A, MGAT5B, MIA2, MIB2, MICAL2, MICOS10-NBL1,
MIF, MMD, MME, MMP11, MMP15, MMP23B, MON1A, MPDU1, MPP1, MPP2, MPST, MRM1, MRPL12, MRPL23, MRPS12, MS4A4A, MS4A4E, MSANTD3-TMEFF1, MSH5, MSX2, MT1X, MT2A, MTFP1, MTHFD2L, MUC3A,
MUC3B, MUC5AC, MYLK, MYLK2, MYO7B, MYRF, MYT1, NAA38, NACC2, NBL1, NCLN, NCS1, NDUFS7, NDUFS8, NECAB3, NEIL2, NETO2, NEURL1, NEURL1B, NFATC1, NIBAN2, NKD2, NKX2-8, NMU, NOC4L,
NOSIP, NOTCH3, NPM3, NPW, NR2F6, NRTN, NSMF, NT5DC2, NT5M, NUBP2, NUDT10, NUDT11, NUDT16L1, NUDT18, NUDT8, NUP210, NUTM2A, NUTM2B, NUTM2D, NUTM2E, NUTM2F, NUTM2G, NXPH3, NXPH4, NYNRIN,
OGDHL, OGFOD2, OIP5, OLFM1, OLFM2, ONECUT3, OPLAH, OPRL1, OR2A1, OR2A14, OR2A25, OR2A4, OR2A42, OR2A7, OR2W3, OR7E24, ORAI1, OTUD7A, OVOL1, OVOL2, P2RX5, P3H3, P4HA3, PACSIN3, PALD1,
PALM3, PANX2, PAQR4, PAQR5, PASK, PCDH1, PDE2A, PDE4A, PDF, PDGFRA, PDLIM2, PDXP, PDZD4, PDZRN3, PEAR1, PEMT, PEPD, PFKFB3, PGAP6, PGF, PHOSPHO1, PID1, PIDD1, PIEZO1, PIGBOS1,
PIGQ, PIM1, PIM3, PIMREG, PITPNM2, PITPNM3, PITX1, PKD1, PKMYT1, PKN1, PKP3, PLA2G15, PLA2G4F, PLEKHG3, PLEKHG4, PLEKHJ1, PLSCR3, PLXNA1, PLXND1, PMEPA1, PNPLA6, POLD1, POLRMT, POMGNT2, POP7,
PPARD, PPFIBP2, PPP1R3G, PPP2R2C, PPP2R3B, PPT2, PRDM1, PRELID3A, PREX1, PROSER2, PRPF19, PRR5, PRR5L, PRR7, PRSS8, PTGES2, PTGFRN, PTOV1, PTP4A3, PTPRF, PTPRU, PUS1, PVRIG, PWWP3B, QTRT1,
RAB11FIP5, RAB34, RAB3IL1, RAB6B, RAC3, RADIL, RADX, RAI2, RANGAP1, RAP1GAP2, RAPGEF3, RARG, RASA4, RASA4B, RASGEF1B, RASL10B, RASL11A, RASSF1, RASSF7, RBBP8NL, RBM38, RCE1, RDH16, RECK, RECQL4,
REEP4, REPIN1, RFLNB, RFTN1, RGS14, RGS19, RGS7BP, RHOB, RHOBTB3, RHOT2, RHOV, RIMS3, RNF128, RNF152, RNF166, RNF223, RNH1, RNPEPL1, RPP25, RPS17, RPS2, RPUSD1, RRP9, RTEL1, RTN4R,
RTN4RL1, RTN4RL2, RUMY1, RUMY2, RUMY3, RUMY4, RUSC2, S100A9, S1PR1, S1PR5, SAC3D1, SACK1F, SAMD1, SAPCD1, SAPCD2, SCAND1, SCAP, SCARB1, SCHIP1, SCLY, SCRIB, SCX, SDF2L1, SELENON, SELENOW,
SEMA6B, SEMA7A, SEPTIN5, SERF1A, SERF1B, SERPINB7, SERPINE1, SERTAD1, SFXN5, SH2B2, SH2D2A, SH2D3C, SH2D5, SH3BP5L, SHANK1, SHANK2, SHANK3, SHF, SHH, SHISA5, SHISAL1, SHROOM2, SIGLEC15, SIGLEC6, SIPA1,
SIRPA, SIVA1, SIX2, SLC10A3, SLC12A9, SLC16A2, SLC16A3, SLC16A6, SLC17A7, SLC19A1, SLC25A10, SLC25A19, SLC25A29, SLC25A39, SLC27A4, SLC29A1, SLC29A3, SLC29A4, SLC30A2, SLC33A2, SLC37A4, SLC39A3, SLC39A4, SLC43A1, SLC45A1,
SLC52A1, SLC52A2, SLC5A6, SLC66A2, SLC6A11, SLC6A8, SLC75A1, SLC7A5, SLC8B1, SLC9A2, SLC9A3, SLCO1A2, SLCO3A1, SLCO4A1, SLITRK2, SLITRK4, SLX9, SMO, SNAI2, SNCB, SNTA1, SNX8, SOCS3, SORCS2, SOX18,
SOX21, SOX8, SP5, SPATA2L, SPATC1L, SPDYE4, SPHK1, SPNS1, SPOCK1, SPSB2, SPTB, SRM, SRPX, SRRM3, ST6GALNAC4, STAG3, STARD10, STC1, STEAP3, STK11, STK32C, SYNPO, SYT7, TAF6L, TAX1BP3,
TBC1D2B, TBCB, TBCD, TBL3, TBX2, TC2N, TCF3, TEAD4, TEDC1, TEDC2, TEKT4, TELO2, TENM3, TENT5B, TFCP2L1, TFEB, TGFBI, TGFBR3L, TGM2, TH, THAP11, THBD, THOC3, THOC6, TIGD5,
TIMM13, TIMM23, TIMM23B, TIMM50, TINAGL1, TK1, TLE2, TM4SF19, TMC6, TMED8, TMEFF1, TMEM102, TMEM121, TMEM147, TMEM158, TMEM160, TMEM161A, TMEM175, TMEM179, TMEM191B, TMEM191C, TMEM238, TMEM250, TMEM259, TMEM269,
TMEM54, TMEM74B, TMEM81, TMPRSS13, TMUB1, TNFRSF18, TNFSF9, TNK1, TNS1, TONSL, TOR2A, TP53I11, TP53I13, TP63, TPGS1, TRABD, TRIB3, TRIM28, TRIM47, TRIM7, TRIP6, TRMT1, TRMT61A, TRPM2, TRPV4,
TSGA13, TSPAN10, TSPAN2, TSPAN33, TSSK6, TTC6, TTLL12, TTLL9, TUB, TWIST2, TXNRD2, TYRO3, UBE2M, UBE2S, UCN2, UHRF1, ULK3, UNC13D, UPK3B, UPK3BL1, UPP1, USB1, USP2, VARS1, VDR,
VEGFA, VGF, VSIR, VSTM2L, VWA1, VWA7, WASH2P, WASH3P, WASH4P, WASH6P, WASHC1, WDR18, WDR62, WDR83OS, WDR90, WNK2, WNT10A, WNT10B, WNT9A, WNT9B, WSCD1, WTIP, XRCC3, XYLB, YDJC,
YIF1A, ZDHHC1, ZDHHC11, ZDHHC11B, ZDHHC12, ZFAND2B, ZFPM1, ZFTA, ZIC5, ZKSCAN7, ZNF185, ZNF205, ZNF316, ZNF444, ZNF454, ZNF488, ZNF524, ZNF628, ZNF672, ZNF703, ZNF768, ZNF771, ZNF775, ZNF787, ZNF852,
ZNG1A, ZNG1B, ZNG1C, ZNG1E, ZNG1F, ZNHIT2, ZNRD2, ZSWIM9

Study: PMC9800263
